Organism: Gallus gallus
Source: Gene Ontology annotations
Aspect: biological process
Evidence codes: IBA biological aspect of ancestor; IDA direct assay; IEA electronic annotation; IMP mutant phenotype

Genes annotated directly (3):
- LOC121107692 (keratin, type I cytoskeletal 12-like): involved in, IBA; IEA
- SOX9 (SRY-box 9): involved in, IMP PMID:15733673; IBA
- VCL (vinculin): involved in, IDA PMID:20086044; IEA

Genes annotated directly: involved in, IBA (17):
- DAG1 (dystroglycan 1)
- KRT9 (keratin, type I cytoskeletal 9-like)
- LOC771995 (keratin, type I cytoskeletal 42-like)
- GREB1L (GREB1 like retinoic acid receptor coactivator)
- KRT17 (keratin 17)
- KRT10 (keratin, type I cytoskeletal 10-like)
- KRT23 (keratin 23)
- LOC101750972 (dystroglycan-like)
- A0A8V1A8U0
- SOX10 (SRY-box 10)
- KRT24 (keratin 24)
- KRT13 (keratin 13)
- KRT14 (keratin 14)
- KRT40 (keratin 40)
- SOX8 (SRY-box 8)
- LOC100857659 (keratin, type I cytoskeletal 42-like)
- GREB1 (growth regulating estrogen receptor binding 1)

Genes annotated directly: involved in, IEA (5):
TNC, RIPK4, LAMA5, TIMELESS, LAMA1

Further genes annotated to more specific terms (125):
A0A8V0XTP1 A0A8V0Z5C8 A0A8V0ZI40 A0A8V1A7R6 ADAM17 ALDH1A2 ARHGAP12 ARHGAP24 ASB2 ATVR1 BMP4 BMP5 BMP7 BSG CCDC103 CCDC39 CCDC40 CDC42 CDH2 CDH7 CER1 COL4A1 COL5A1 CTNNB1 CTSH
CTSZ DEAF1 DLL1 DLL4 DNAAF1 DVL1 ETS2 FGF1 FGF10 FLRT3 FOXN1 GATA3 GATA4 GDF2 GDNF GREM1 GRHL3 HBEGF HES1 HS3ST3A1 IHH INTU IRX1 IRX2 KDF1
KDM2B KDR KIF26B KLHL3 LGR4 LHX1 LIN7C LOC107049953 LOC414835 LRP2 MPP5 MSN MTHFD1 MTHFD1L MYC MYO9A NKD1 NOG NOTCH1 NOTCH2 NPHP3 OPHN1 OSR1 PAFAH1B1 PAK1
PAX2 PDCD10 PHACTR4 PITX2 PKD1 PLXNB2 PODXL PRICKLE1 PRKX PROX1 PTCH1 PTK2 RAB10 RALA RBPJ RCJMB04_12m8 RHOC RLTPR RYR2 SALL1 SCRIB SDC4 SEMA3E SFRP2 SH3BP1
SHH SIM1 SLC9A3R1 SLIT2 SMO SOX11 TBX18 TBX2 TBX20 TCAP TCF21 TGFB2 TIE1 TMEM59L TOR1A TRAF3IP1 TRAF6 VANGL2 VASP WNK4 WNT11 WNT2B WT1 ZDHHC7 ZIC3

GO term: morphogenesis of an epithelium
The process in which the anatomical structures of epithelia are generated and organized. An epithelium consists of closely packed cells arranged in one or more layers, that covers the outer surfaces of the body or lines any internal cavity or tube.
Identifier: GO:0002009
Synonyms: epithelium morphogenesis
Parent terms: is a tissue morphogenesis; part of epithelium development
Child terms with annotated genes: morphogenesis of a polarized epithelium (15); morphogenesis of an epithelial sheet (23); morphogenesis of an endothelium (4); morphogenesis of embryonic epithelium (34); initiation of neural tube closure (1); epidermis morphogenesis (1); convergent extension (3); epithelial tube morphogenesis (88); morphogenesis of an epithelial fold (2); dichotomous subdivision of an epithelial terminal unit (1); morphogenesis of a branching epithelium (25); renal vesicle morphogenesis (6); nephron epithelium morphogenesis (26); thymus epithelium morphogenesis (1)
